Organism: Danio rerio
Source: Gene Ontology annotations
Aspect: molecular function
Evidence codes: IBA biological aspect of ancestor; IEA electronic annotation

Genes annotated directly (3):
- apom (apolipoprotein M): enables, IBA
- mmadhcb (metabolism of cobalamin associated Db): enables, IBA
- stard7 (StAR related lipid transfer domain containing 7): enables, IEA

Further genes annotated to more specific terms (142):
abca12, abca1a, abca1b, abca3b, abca4b, abca5, abca7, ankrd13c, ano11, ano6, ano7, ano9b, anp32e, apoa1a, apoa1b, apoba, apobb.1, apobb.2, apoeb, apoltp, atad1a, atad1b, atg9b, atp10a, atp10b,
atp10d, atp11a, atp11b, atp11c, atp13a1, atp8a1, atp8a2, atp8b1, atp8b2, atp8b3, atp8b4, atp8b5a, atp8b5b, atp9a, atp9b, cert1a, chaf1a, cideb, clptm1l, cox18, cptp, cryaa, cryabb, cse1l, emc10,
emc2, emc3, emc4, emc6, emc7b, get4, gltpa, gltpb, gltpd2a, gltpd2b, hbae5, hbba1, hbba2, hikeshi, ipo11, ipo13a, ipo13b, ipo5, kpna1, kpna3, kpna5, kpna6, kpnb1, mb, mmgt1,
ndufab1b, ngb, npc1, npc1l1, nubp1, nubp2, nup42, osbpl3a, osbpl3b, osbpl6, osbpl7, oxa1l, pitpnab, pitpnb, pitpnc1a, pitpnc1b, pitpnm2, pitpnm3, plekha8, plekhj1, plrdgb, plscr3a, prdm12b, prelid3a, sco2,
serinc5, si:cabz01083442.1, si:ch211-71m22.1, si:ch211-71m22.3, si:ch211-71m22.5, si:ch73-170d6.4, si:ch73-206p6.1, si:dkey-24l11.2, si:dkey-62k3.6, slc25a39, snupn, spns2, spty2d1, star, star2, stard3, tmem41b, tnfaip8l3, tnpo1, tnpo2b, triap1, ttpa, vmp1, vps13a, vps13c,
vps72a, vps72b, vtg1, vtg2, vtg3, vtg4, vtg5, vtg6, vtg8, xpo1a, xpo1b, xpo4, xpo5, xpo6, xpo7, zgc:162608, zng1a

GO term: molecular carrier activity
Directly binding to a specific ion or molecule and delivering it either to an acceptor molecule or to a specific location.
Identifier: GO:0140104
Parent terms: is a molecular_function
Child terms with annotated genes: lipid carrier activity (87); oxygen carrier activity (5); metallochaperone activity (5); nucleocytoplasmic carrier activity (22); phosphopantetheine-dependent carrier activity (1); protein carrier activity (22)
